Kinase: MSK2/RPS6KA4
Species: Homo sapiens
Database: PTMsigDB
Category: kinase substrate sites curated by PhosphoSitePlus

Substrates and sites (5):
- ATXN1 (ataxin 1): S775
- CREB1 (cAMP responsive element binding protein 1): S119
- RPS6KA4 (ribosomal protein S6 kinase A4): S196
- RELA (RELA proto-oncogene, NF-kB subunit): S276
- P68431: S28
